Organism: Homo sapiens
Source: DisGeNET, curated associations
Class: Neoplastic Process

Associated genes (34):
- FGFR3 (fibroblast growth factor receptor 3): score 0.54; CTD, UNIPROT; 1 papers
- HLA-DPB1 (major histocompatibility complex, class II, DP beta 1): score 0.50; CTD; 1 papers
- STK11 (serine/threonine kinase 11): score 0.50; UNIPROT; 0 papers
- CCND1 (cyclin D1): score 0.40; CTD; 1 papers
- CTNNB1 (catenin beta 1): score 0.40; CTD; 1 papers
- EGFR (epidermal growth factor receptor): score 0.40; CTD; 3 papers
- HLA-DPB2 (major histocompatibility complex, class II, DP beta 2 (pseudogene)): score 0.40; CTD; 1 papers
- MTHFR (methylenetetrahydrofolate reductase): score 0.40; CTD; 1 papers
- STAT3 (signal transducer and activator of transcription 3): score 0.40; CTD; 1 papers
- TERT (telomerase reverse transcriptase): score 0.40; CTD; 1 papers
- VEGFA (vascular endothelial growth factor A): score 0.40; CTD; 1 papers
- HOTAIR (HOX transcript antisense RNA): score 0.40; CTD; 1 papers
- NOTCH1 (notch receptor 1): score 0.37; CTD; 1 papers
- CASP8 (caspase 8): score 0.35; CTD; 1 papers
- MYC (MYC proto-oncogene, bHLH transcription factor): score 0.35; CTD; 1 papers
- TP63 (tumor protein p63): score 0.35; UNIPROT; 0 papers
- ERCC1 (ERCC excision repair 1, endonuclease non-catalytic subunit): score 0.34; CTD; 1 papers
- MTOR (mechanistic target of rapamycin kinase): score 0.34; CTD; 1 papers
- RARB (retinoic acid receptor beta): score 0.34; CTD; 1 papers
- JAK2 (Janus kinase 2): score 0.33; CTD; 1 papers
- POU4F1 (POU class 4 homeobox 1): score 0.32; CTD; 1 papers
- YY1 (YY1 transcription factor): score 0.32; CTD; 1 papers
- APOBEC3B (apolipoprotein B mRNA editing enzyme catalytic subunit 3B): score 0.32; CTD; 1 papers
- MIR543 (microRNA 543): score 0.32; CTD; 1 papers
- ZNF667-AS1 (ZNF667 antisense RNA 1): score 0.32; CTD; 1 papers
- WNT2 (Wnt family member 2): score 0.31; CTD; 1 papers
- WNT5A (Wnt family member 5A): score 0.31; CTD; 1 papers
- PIAS3 (protein inhibitor of activated STAT 3): score 0.31; CTD; 1 papers
- CLPTM1L (CLPTM1 like): score 0.31; CTD; 1 papers
- MIR501 (microRNA 501): score 0.31; CTD; 1 papers
- BIRC5 (baculoviral IAP repeat containing 5): score 0.30; CTD; 1 papers
- CYLD (CYLD lysine 63 deubiquitinase): score 0.30; CTD; 1 papers
- HES1 (hes family bHLH transcription factor 1): score 0.30; CTD; 1 papers
- NOTCH2 (notch receptor 2): score 0.30; CTD; 1 papers

Disease: cervical cancer
UMLS: C4048328
